Organism: Homo sapiens
Source: miEAA, miRTarBase mature

microRNAs (1):
hsa-miR-335-5p

microRNA set: GNGT2
